Organism: Homo sapiens
Source: DSigDB
Evidence: ChEMBL activity

Targets (5):
- KDM4A (lysine demethylase 4A): Potency 794.3 nM; AC50 5853.0 nM
- KDM4C (lysine demethylase 4C): AC50 1571.0 nM
- KDM4E (lysine demethylase 4E): Potency 2643.0 nM; Potency 1169.0 nM; Potency 177.8 nM
- BAZ2B (bromodomain adjacent to zinc finger domain 2B): Potency 6309.6 nM
- EGLN1 (egl-9 family hypoxia inducible factor 1)

Compound: Pyridine-2,4-dicarboxylic acid
